# congenital muscular dystrophy-dystroglycanopathy type A11

Organism: Rattus norvegicus
Source: Alliance of Genome Resources disease annotations
Evidence codes: IEA electronic annotation

A congenital muscular dystrophy-dystroglycanopathy type A that has material basis in homozygous or compound heterozygous mutation in B3GALNT2 on 1q42.3.

Associated genes (1):
- B3galnt2 (beta-1,3-N-acetylgalactosaminyltransferase 2): implicated via orthology, IEA based on B3GALNT2 (Hsa)

Identifier: DOID:0111230
Synonyms: congenital muscular dystrophy-dystroglycanopathy with brain and eye anomalies, type A11; MDDGA11; muscular dystrophy-dystroglycanopathy (congenital with brain and eye anomalies), type A, 11; Walker-Warburg syndrome or muscle-eye-brain disease B3GALNT2-related
Parent terms: is a congenital muscular dystrophy-dystroglycanopathy type A
